H2BC4 (Homo sapiens): relations recorded in curated interaction databases

H2BC4 interacts with ACOT2 (IntAct/BioGRID) [PMID 25281560]; ACTB (IntAct) [PMID 15047060]; ACTL6A (BioGRID) [PMID 33961781, 34079125]; ACTL6B (BioGRID) [PMID 33961781]; ACTR6 (IntAct/BioGRID) [PMID 24463511, 25281560, 33961781]; ADARB1 (BioGRID) [PMID 32433965]; ADNP (BioGRID) [PMID 34079125]; AHCTF1 (BioGRID) [PMID 34079125]; ALKBH5 (BioGRID) [PMID 34079125]; ALYREF (BioGRID) [PMID 34079125]; ANLN (IntAct/BioGRID) [PMID 25281560, 34079125]; ANP32E (IntAct/BioGRID) [PMID 24463511, 33961781]; ANXA1 (IntAct) [PMID 15047060]; ANXA2 (IntAct) [PMID 15047060]; ANXA6 (IntAct) [PMID 15047060]; AP1B1 (BioGRID) [PMID 33961781]; AP2M1 (IntAct/BioGRID) [PMID 32296183]; AR (BioGRID) [PMID 32814769]; ARHGAP11A (IntAct/BioGRID) [PMID 25281560]; ARID3A (BioGRID) [PMID 34079125]; ARID4A (IntAct/BioGRID) [PMID 25281560]; ARID4B (IntAct/BioGRID) [PMID 25281560, 34079125]; ARID5B (BioGRID) [PMID 33961781]; ARL6IP4 (IntAct/BioGRID) [PMID 25281560]; ASH2L (BioGRID) [PMID 34079125].
H2BC4 interacts with ATAD2 (IntAct/BioGRID) [PMID 25281560, 34079125]; ATAD5 (IntAct/BioGRID) [PMID 25281560, 34079125]; ATF1 (BioGRID) [PMID 34079125]; ATG12 (IntAct) [PMID 17353931]; ATP5F1A (IntAct) [PMID 15047060]; ATRX (BioGRID) [PMID 34079125]; ATXN7 (IntAct) [PMID 15115762]; AURKB (IntAct/BioGRID) [PMID 25281560, 34079125]; BABAM2 (IntAct/BioGRID) [PMID 25281560]; BANF1 (BioGRID) [PMID 34079125]; BAP1 (BioGRID) [PMID 35446349]; BARD1 (IntAct/BioGRID) [PMID 25281560]; BAZ1A (BioGRID) [PMID 34079125]; BAZ1B (BioGRID) [PMID 34079125]; BAZ2A (BioGRID) [PMID 34079125]; BBX (IntAct/BioGRID) [PMID 25281560, 34079125]; BCL10 (IntAct/BioGRID) [PMID 17353931]; BCL7C (BioGRID) [PMID 34079125]; BCOR (BioGRID) [PMID 34079125]; BCORL1 (IntAct/BioGRID) [PMID 25281560]; BIRC5 (IntAct/BioGRID) [PMID 25281560]; BLM (BioGRID) [PMID 34079125]; BMI1 (IntAct/BioGRID) [PMID 34316702]; BMS1 (BioGRID) [PMID 34079125]; BOP1 (BioGRID) [PMID 34079125].
H2BC4 interacts with BPTF (BioGRID) [PMID 34079125]; BRCA1 (IntAct/BioGRID) [PMID 25281560, 34079125]; BRD1 (IntAct/BioGRID) [PMID 25281560, 34079125]; BRD2 (IntAct/BioGRID) [PMID 25281560, 34079125]; BRD3 (IntAct/BioGRID) [PMID 25281560, 34079125]; BRD4 (BioGRID) [PMID 31239290, 34079125]; BRD7 (BioGRID) [PMID 34079125]; BRD8 (IntAct/BioGRID) [PMID 24463511, 25281560, 33961781, 34079125]; BRPF1 (BioGRID) [PMID 34079125]; BTF3 (BioGRID) [PMID 33644029]; BUD31 (BioGRID) [PMID 34079125]; BYSL (BioGRID) [PMID 34079125]; C16orf87 (BioGRID) [PMID 33961781]; C17orf49 (IntAct/BioGRID) [PMID 25281560, 34079125]; C1QBP (BioGRID) [PMID 34079125]; C1orf174 (BioGRID) [PMID 34079125]; C1orf52 (BioGRID) [PMID 34079125]; C9orf78 (IntAct/BioGRID) [PMID 25281560]; CACTIN (BioGRID) [PMID 34079125]; CBX1 (IntAct/BioGRID/HPRD) [PMID 17158748, 21888893, 34079125]; CBX2 (IntAct/BioGRID) [PMID 21282530, 25281560, 34079125]; CBX3 (BioGRID) [PMID 34079125]; CBX4 (IntAct/BioGRID) [PMID 25281560]; CBX5 (BioGRID/HPRD) [PMID 17158748, 34079125]; CBX8 (IntAct/BioGRID) [PMID 25281560, 34079125].
H2BC4 interacts with CCDC25 (IntAct/BioGRID) [PMID 25281560, 34079125]; CCDC47 (BioGRID) [PMID 34079125]; CCDC59 (IntAct/BioGRID) [PMID 25281560]; CCDC71L (IntAct/BioGRID) [PMID 25281560, 34079125]; CCDC86 (IntAct/BioGRID) [PMID 25281560, 34079125]; CCNA2 (IntAct/BioGRID) [PMID 25281560]; CD4 (IntAct) [PMID 15047060]; CD81 (BioGRID) [PMID 23463506]; CDC73 (BioGRID) [PMID 34079125]; CDCA2 (IntAct/BioGRID) [PMID 25281560, 34079125]; CDCA5 (IntAct/BioGRID) [PMID 25281560, 34079125]; CDCA8 (IntAct/BioGRID) [PMID 25281560, 34079125]; CDS2 (BioGRID) [PMID 34079125]; CDYL (IntAct/BioGRID) [PMID 25281560, 33961781, 34079125]; CENPC (IntAct/BioGRID) [PMID 25281560, 34079125]; CENPT (IntAct/BioGRID) [PMID 25281560, 34079125]; CENPV (IntAct/BioGRID) [PMID 25281560, 34079125]; CETN2 (BioGRID) [PMID 33961781]; CFDP1 (BioGRID) [PMID 33961781, 34079125]; CFTR (IntAct) [PMID 35156780]; CHAF1A (BioGRID) [PMID 34079125]; CHAF1B (BioGRID) [PMID 34079125]; CHAMP1 (BioGRID) [PMID 34079125]; CHD1 (BioGRID) [PMID 34079125]; CHD1L (IntAct/BioGRID) [PMID 25281560].
H2BC4 interacts with CHD3 (BioGRID) [PMID 34079125]; CHD4 (BioGRID) [PMID 34079125]; CHD6 (IntAct/BioGRID) [PMID 25281560]; CHD7 (BioGRID) [PMID 34079125]; CHD8 (BioGRID) [PMID 34079125]; CHMP4B (IntAct/BioGRID) [PMID 25281560]; CHMP4C (BioGRID) [PMID 31586073]; CHMP5 (IntAct/BioGRID) [PMID 25281560]; CIZ1 (IntAct/BioGRID) [PMID 25281560, 34079125]; CKAP2 (IntAct/BioGRID) [PMID 25281560]; CMAS (IntAct/BioGRID) [PMID 25281560, 34079125]; CMTR1 (IntAct/BioGRID) [PMID 25281560, 34079125]; CMYA5 (IntAct) [PMID 19343720]; COX15 (IntAct/BioGRID) [PMID 29128334]; CPVL (IntAct/BioGRID) [PMID 25281560]; CRAMP1 (BioGRID) [PMID 33961781]; CSNK2A2 (BioGRID) [PMID 34079125]; CTCF (BioGRID) [PMID 34079125]; CTDSPL2 (BioGRID) [PMID 34079125]; CUL3 (IntAct/BioGRID) [PMID 25281560, 35563538]; CUL4A (IntAct/BioGRID) [PMID 25281560]; CUX1 (BioGRID) [PMID 34079125]; CWC27 (BioGRID) [PMID 34079125]; CWF19L1 (BioGRID) [PMID 34079125]; CXXC1 (BioGRID) [PMID 33961781].
H2BC4 interacts with DACH1 (BioGRID) [PMID 34079125]; DDX10 (BioGRID) [PMID 34079125]; DDX21 (HPRD) [PMID 17158748]; DDX31 (BioGRID) [PMID 34079125]; DDX3X (IntAct) [PMID 15047060]; DDX42 (BioGRID) [PMID 34079125]; DDX49 (IntAct/BioGRID) [PMID 25281560, 34079125]; DDX5 (IntAct) [PMID 15047060]; DDX55 (IntAct/BioGRID) [PMID 25281560, 34079125]; DDX56 (IntAct/BioGRID) [PMID 17353931, 34079125]; DDX59 (IntAct/BioGRID) [PMID 25281560]; DEK (BioGRID/HPRD) [PMID 17158748, 34079125]; DHRS2 (IntAct) [PMID 15047060]; DHX16 (BioGRID) [PMID 34079125]; DHX37 (BioGRID) [PMID 34079125]; DHX38 (BioGRID) [PMID 34079125]; DHX8 (BioGRID) [PMID 34079125]; DIDO1 (BioGRID) [PMID 34079125]; DLD (IntAct/BioGRID) [PMID 29128334]; DLG3 (IntAct/BioGRID) [PMID 17353931]; DLGAP5 (IntAct/BioGRID) [PMID 25281560]; DMAP1 (IntAct/BioGRID) [PMID 24463511, 33961781, 34079125]; DNAJC17 (IntAct/BioGRID) [PMID 25281560, 34079125]; DNAJC2 (IntAct/DIP) [PMID 21179169]; DNAJC8 (BioGRID) [PMID 34079125].
H2BC4 interacts with DNAJC9 (BioGRID) [PMID 34079125]; DNMT1 (BioGRID) [PMID 34079125]; DNMT3A (IntAct/BioGRID) [PMID 25281560, 34079125]; DNTTIP1 (IntAct/BioGRID) [PMID 25281560]; DNTTIP2 (BioGRID) [PMID 34079125]; DOK2 (IntAct) [PMID 31980649]; DPF2 (IntAct/BioGRID) [PMID 25281560]; DYNLL2 (IntAct/BioGRID) [PMID 25281560]; E2F1 (BIND) [PMID 12808131]; E2F6 (BioGRID) [PMID 34079125]; EBNA1BP2 (BioGRID) [PMID 34079125]; EDF1 (BioGRID) [PMID 34079125]; EED (BioGRID) [PMID 34079125]; EEF1B2 (IntAct) [PMID 15047060]; EGFR (IntAct) [PMID 15657067]; EHMT1 (BioGRID) [PMID 34079125]; EHMT2 (IntAct/BioGRID) [PMID 25281560, 34079125]; EIF3B (IntAct) [PMID 15047060]; EIF3C (IntAct) [PMID 15047060]; EIF3D (IntAct) [PMID 15047060]; EIF3E (IntAct) [PMID 15047060]; EIF3I (IntAct) [PMID 15047060]; EIF3K (IntAct) [PMID 15047060]; EIF3M (IntAct) [PMID 15047060]; EIF4A2 (IntAct) [PMID 15047060].
H2BC4 interacts with EIF4A3 (IntAct/BioGRID) [PMID 23084401]; EIF4H (IntAct/BioGRID) [PMID 25281560]; ELAC2 (IntAct/BioGRID) [PMID 25281560]; ELF1 (BioGRID) [PMID 34079125]; ELF2 (IntAct/BioGRID) [PMID 25281560, 34079125]; ELF3 (IntAct) [PMID 17353931]; ELK4 (IntAct) [PMID 31980649]; ELOA (BioGRID) [PMID 34079125]; EME1 (IntAct/BioGRID) [PMID 25281560]; ENO1 (IntAct/BioGRID) [PMID 15047060, 22658674]; EP400 (IntAct/BioGRID) [PMID 24463511, 33961781, 34079125]; EPC1 (IntAct/BioGRID) [PMID 24463511, 33961781]; EPC2 (IntAct/BioGRID) [PMID 24463511, 33961781]; ERCC1 (BioGRID) [PMID 34079125]; ERCC4 (BioGRID) [PMID 34079125]; ERCC5 (BioGRID) [PMID 34079125]; ESCO2 (IntAct/BioGRID) [PMID 25281560]; ESF1 (BioGRID) [PMID 34079125]; ESR1 (BioGRID) [PMID 20348541]; ESS2 (IntAct/BioGRID) [PMID 25281560, 34079125]; EXOSC10 (BioGRID) [PMID 34079125]; EXOSC3 (BioGRID) [PMID 34079125]; EXOSC6 (BioGRID) [PMID 34079125]; EXOSC8 (BioGRID) [PMID 34079125]; EXOSC9 (BioGRID) [PMID 34079125].
H2BC4 interacts with FAM169A (IntAct/BioGRID) [PMID 25281560, 34079125]; FAM50A (BioGRID) [PMID 34079125]; FANCI (BioGRID) [PMID 34079125]; FARSB (IntAct) [PMID 15047060]; FEN1 (BioGRID) [PMID 34079125]; FH (IntAct/DIP/BioGRID) [PMID 26237645]; FLYWCH2 (IntAct/BioGRID) [PMID 25281560, 34079125]; FOXC1 (IntAct/BioGRID) [PMID 25281560, 34079125]; FOXM1 (IntAct/BioGRID) [PMID 25281560]; FRG1 (IntAct/BioGRID) [PMID 25281560, 34079125]; FTO (BioGRID) [PMID 34079125]; FUS (BioGRID) [PMID 34079125]; GAPDH (IntAct) [PMID 15047060]; GATAD2A (BioGRID) [PMID 34079125]; GATAD2B (BioGRID) [PMID 34079125]; GH1 (IntAct) [PMID 17353931]; GINS3 (BioGRID) [PMID 33961781]; GLYR1 (BioGRID) [PMID 34079125]; GNAI2 (IntAct) [PMID 15047060]; GNL2 (BioGRID) [PMID 34079125]; GNL3L (IntAct/BioGRID) [PMID 25281560, 34079125]; GON4L (IntAct/BioGRID) [PMID 25281560, 33961781]; GPALPP1 (IntAct/BioGRID) [PMID 25281560, 34079125]; GPATCH4 (BioGRID) [PMID 34079125]; GPKOW (BioGRID) [PMID 34079125].
H2BC4 interacts with GRB2 (IntAct) [PMID 31980649]; GRHL1 (IntAct) [PMID 35013237]; GTF2B (BioGRID) [PMID 34079125]; GTF2E2 (BioGRID) [PMID 34079125]; GTF2F1 (BioGRID) [PMID 34079125]; GTF2F2 (BioGRID) [PMID 34079125]; GTF2I (BioGRID) [PMID 34079125]; GTF3C1 (BioGRID) [PMID 34079125]; GTF3C2 (IntAct/BioGRID) [PMID 25281560, 34079125]; GTF3C4 (BioGRID) [PMID 34079125]; H1-1 (HPRD) [PMID 17158748]; H1-2 (HPRD) [PMID 17158748]; H1-6 (BioGRID) [PMID 33961781]; H2AC1 (IntAct) [PMID 27992841]; H2AC11 (IntAct/BioGRID) [PMID 24463511, 27462807, 33961781]; H2AC12 (DIP) [PMID 26237645]; H2AC13 (IntAct/BioGRID) [PMID 24463511, 27462807, 33961781]; H2AC15 (IntAct/BioGRID) [PMID 24463511, 27462807, 33961781]; H2AC16 (IntAct/BioGRID) [PMID 24463511, 27462807, 33961781]; H2AC17 (IntAct/BioGRID) [PMID 24463511, 27462807, 33961781]; H2AC18 (IntAct/BioGRID) [PMID 25281560, 34079125]; H2AC19 (IntAct/BioGRID) [PMID 25281560, 34079125]; H2AC21 (BioGRID) [PMID 33961781, 34079125]; H2AX (BioGRID/HPRD) [PMID 16522924, 17158748, 33961781, 34079125]; H2AZ1 (IntAct/DIP/BioGRID) [PMID 24463511, 26237645, 33961781, 34079125].
H2BC4 interacts with H2BC11 (BioGRID) [PMID 33961781]; H2BC17 (BioGRID) [PMID 34079125]; H2BC18 (BioGRID) [PMID 34079125]; H2BC3 (DIP) [PMID 26237645]; H3-3A (DIP/HPRD) [PMID 17158748, 26237645]; H3-3B (DIP/HPRD) [PMID 17158748, 26237645]; H3-7 (BioGRID) [PMID 33961781]; H3C1 (IntAct) [PMID 15115762, 24463511, 27992841]; H3C10 (IntAct) [PMID 15115762, 24463511, 27992841]; H3C11 (IntAct) [PMID 15115762, 24463511, 27992841]; H3C12 (IntAct) [PMID 15115762, 24463511, 27992841]; H3C13 (BioGRID) [PMID 29104064]; H3C14 (BioGRID) [PMID 29104064]; H3C15 (BioGRID) [PMID 29104064]; H3C2 (IntAct) [PMID 15115762, 24463511, 27992841]; H3C3 (IntAct) [PMID 15115762, 24463511, 27992841]; H3C4 (IntAct) [PMID 15115762, 24463511, 27992841]; H3C6 (IntAct) [PMID 15115762, 24463511, 27992841]; H3C7 (IntAct) [PMID 15115762, 24463511, 27992841]; H3C8 (IntAct) [PMID 15115762, 24463511, 27992841]; H4C1 (IntAct/DIP/BioGRID) [PMID 24463511, 26237645, 27992841, 34079125]; H4C11 (IntAct/DIP/BioGRID) [PMID 24463511, 26237645, 27992841, 34079125]; H4C12 (IntAct/DIP/BioGRID) [PMID 24463511, 26237645, 27992841, 34079125]; H4C13 (IntAct/DIP/BioGRID) [PMID 24463511, 26237645, 27992841, 34079125]; H4C14 (IntAct/DIP/BioGRID) [PMID 24463511, 26237645, 27992841, 34079125].
H2BC4 interacts with H4C15 (IntAct/DIP/BioGRID) [PMID 24463511, 26237645, 27992841, 34079125]; H4C16 (IntAct/DIP/BioGRID) [PMID 24463511, 26237645, 27992841, 34079125]; H4C2 (IntAct/DIP/BioGRID) [PMID 24463511, 26237645, 27992841, 34079125]; H4C3 (IntAct/DIP/BioGRID) [PMID 24463511, 26237645, 27992841, 34079125]; H4C4 (IntAct/DIP/BioGRID) [PMID 24463511, 26237645, 27992841, 34079125]; H4C5 (IntAct/DIP/BioGRID) [PMID 24463511, 26237645, 27992841, 34079125]; H4C6 (IntAct/DIP/BioGRID) [PMID 24463511, 26237645, 27992841, 34079125]; H4C8 (IntAct/DIP/BioGRID) [PMID 24463511, 26237645, 27992841, 34079125]; H4C9 (IntAct/DIP/BioGRID) [PMID 24463511, 26237645, 27992841, 34079125]; HDAC1 (BioGRID/HPRD) [PMID 17158748, 33961781]; HDGF (IntAct/BioGRID) [PMID 21907836, 25281560, 34079125]; HDGFL2 (BioGRID) [PMID 34079125]; HEATR1 (BioGRID) [PMID 34079125]; HELLS (IntAct/BioGRID) [PMID 25281560, 34079125]; HEXIM1 (BioGRID) [PMID 29845934]; HIRIP3 (IntAct/BioGRID) [PMID 25281560, 34079125]; HMG20A (BioGRID) [PMID 33961781, 34079125]; HMGA1 (BioGRID) [PMID 34079125]; HMGA2 (BioGRID) [PMID 34079125]; HMGB2 (IntAct/BioGRID) [PMID 25281560]; HMGB3 (BioGRID) [PMID 34079125]; HMGN1 (BioGRID) [PMID 34079125]; HMGXB4 (BioGRID) [PMID 34079125]; HNF4A (BIND) [PMID 14988562]; HNRNPA1 (IntAct) [PMID 15047060].
H2BC4 interacts with HNRNPA2B1 (IntAct) [PMID 15047060]; HNRNPD (IntAct/BioGRID) [PMID 15047060, 26318153]; HNRNPH1 (IntAct) [PMID 15047060]; HOXB9 (IntAct/BioGRID) [PMID 25281560]; HP1BP3 (BioGRID) [PMID 34079125]; HPF1 (BioGRID) [PMID 28190768]; HSP90AA1 (IntAct) [PMID 15047060]; HSP90AB1 (IntAct) [PMID 15047060]; HSPA6 (HPRD) [PMID 17158748]; HSPA8 (IntAct) [PMID 15047060]; HSPD1 (IntAct) [PMID 15047060]; ICAM1 (BioGRID) [PMID 23463506]; IGBP1 (IntAct/BioGRID) [PMID 25281560]; IGSF8 (BioGRID) [PMID 23463506]; IK (BioGRID) [PMID 34079125]; IKBKE (IntAct) [PMID 17353931]; IL33 (IntAct) [PMID 18688256]; ILKAP (BioGRID) [PMID 34079125]; INCENP (IntAct/BioGRID) [PMID 25281560, 34079125]; ING3 (IntAct/BioGRID) [PMID 24463511, 33961781]; INTS1 (BioGRID) [PMID 34079125]; INTS3 (BioGRID) [PMID 34079125]; IPO4 (BioGRID) [PMID 34079125]; IPO9 (IntAct/BioGRID) [PMID 24463511, 25281560, 33961781, 34079125]; ITGA4 (BioGRID) [PMID 22623428].
H2BC4 interacts with IWS1 (IntAct/BioGRID) [PMID 25281560, 34079125]; JADE3 (IntAct/BioGRID) [PMID 25281560]; JUN (IntAct) [PMID 25609649]; KAT5 (IntAct/BioGRID) [PMID 24463511, 33961781]; KAT7 (IntAct/BioGRID) [PMID 25281560, 34079125]; KAT8 (IntAct/BioGRID) [PMID 25281560, 34079125]; KBTBD6 (IntAct/BioGRID) [PMID 25281560, 34079125]; KDM1A (BioGRID) [PMID 34079125]; KDM1B (IntAct/BioGRID) [PMID 25281560]; KDM2A (IntAct/BioGRID) [PMID 25281560, 34079125]; KDM2B (BioGRID) [PMID 34079125]; KDM4B (IntAct/BioGRID) [PMID 25281560]; KIAA1143 (BioGRID) [PMID 34079125]; KIF18A (IntAct/BioGRID) [PMID 25281560]; KIF18B (IntAct/BioGRID) [PMID 25281560, 34079125]; KIF20A (IntAct/BioGRID) [PMID 25281560, 34079125]; KIF20B (BioGRID) [PMID 34079125]; KIF22 (IntAct/BioGRID) [PMID 25281560, 34079125]; KIF23 (IntAct/BioGRID) [PMID 25281560, 34079125]; KIF2C (IntAct/BioGRID) [PMID 25281560]; KIF4A (IntAct/BioGRID) [PMID 25281560, 34079125]; KIFC1 (IntAct/BioGRID) [PMID 25281560, 34079125]; KMT2A (IntAct/BioGRID) [PMID 25281560, 34079125]; KMT2B (BioGRID) [PMID 34079125]; KNOP1 (BioGRID) [PMID 34079125].
H2BC4 interacts with KPNA3 (BioGRID) [PMID 34079125]; KPNA4 (IntAct) [PMID 22810585]; KPNB1 (IntAct) [PMID 15047060]; KRT17 (BioGRID) [PMID 29859926]; L3MBTL3 (IntAct/BioGRID) [PMID 25281560, 34079125]; LARP7 (BioGRID) [PMID 29845934]; LAS1L (BioGRID) [PMID 34079125]; LCK (IntAct) [PMID 15047060, 31980649]; LEMD3 (IntAct/BioGRID) [PMID 25281560, 34079125]; LIG3 (IntAct/BioGRID) [PMID 25281560, 33961781, 34079125]; LILRA3 (HPRD) [PMID 17158748]; LIN54 (BioGRID) [PMID 34079125]; LIN9 (IntAct/BioGRID) [PMID 25281560, 34079125]; LRIF1 (IntAct/BioGRID) [PMID 25281560, 34079125]; LRPPRC (IntAct) [PMID 15047060]; LRRC41 (BioGRID) [PMID 34079125]; LRWD1 (BioGRID) [PMID 34079125]; LSG1 (BioGRID) [PMID 34079125]; LYAR (IntAct/BioGRID) [PMID 17353931, 34079125]; MACROH2A1 (BioGRID/HPRD) [PMID 17158748, 33961781, 34079125]; MACROH2A2 (BioGRID) [PMID 33961781, 34079125]; MAGEB2 (IntAct) [PMID 17353931]; MAGOH (IntAct/BioGRID) [PMID 23084401]; MAP1B (BioGRID) [PMID 35777956]; MAPK7 (IntAct) [PMID 31980649].
H2BC4 interacts with MAX (BIND) [PMID 12808131]; MAZ (BioGRID) [PMID 34079125]; MBD4 (BioGRID) [PMID 34079125]; MBTD1 (BioGRID) [PMID 33961781]; MCM10 (IntAct/BioGRID) [PMID 25281560]; MCM2 (BioGRID) [PMID 25963833, 33961781]; MCM4 (BioGRID) [PMID 33961781]; MCM5 (BioGRID) [PMID 25963833]; MDC1 (BioGRID) [PMID 34079125]; MEAF6 (BioGRID) [PMID 33961781]; MECP2 (IntAct/BioGRID) [PMID 25281560, 34079125]; MEF2A (IntAct/BioGRID) [PMID 25609649]; MEN1 (IntAct/BioGRID) [PMID 25281560]; MEPCE (BioGRID) [PMID 29845934, 34079125]; METTL3 (IntAct/BioGRID) [PMID 25281560, 34079125]; MGA (BioGRID) [PMID 34079125]; MIDEAS (BioGRID) [PMID 34079125]; MIER1 (IntAct/BioGRID) [PMID 25281560, 33961781]; MIER3 (BioGRID) [PMID 33961781]; MIS18BP1 (IntAct/BioGRID) [PMID 25281560, 34079125]; MKI67 (BioGRID) [PMID 34079125]; MME (IntAct) [PMID 15047060]; MMS22L (BioGRID) [PMID 33961781]; MNAT1 (IntAct/BioGRID) [PMID 25281560]; MORC2 (IntAct/BioGRID) [PMID 25281560, 34079125].
H2BC4 interacts with MORC3 (IntAct/BioGRID) [PMID 25281560]; MORF4L1 (IntAct) [PMID 24463511]; MORF4L2 (IntAct/BioGRID) [PMID 24463511, 25281560]; MPG (IntAct/BioGRID) [PMID 25281560]; MPHOSPH6 (BioGRID) [PMID 34079125]; MPHOSPH8 (IntAct/BioGRID) [PMID 25281560, 34079125]; MRGBP (IntAct/BioGRID) [PMID 24463511, 25281560, 34079125]; MSH2 (BioGRID) [PMID 34079125]; MSH3 (BioGRID) [PMID 34079125]; MSH6 (BioGRID) [PMID 34079125]; MSL1 (IntAct/BioGRID) [PMID 25281560, 34079125]; MSL3 (IntAct/BioGRID) [PMID 25281560]; MTF2 (BioGRID) [PMID 34079125]; MUS81 (IntAct/BioGRID) [PMID 25281560]; MYBL2 (BioGRID) [PMID 34079125]; MYC (BIND) [PMID 12808131]; MYL12A (IntAct) [PMID 15047060]; MYL6 (IntAct) [PMID 15047060]; MYSM1 (BioGRID) [PMID 34079125]; NAP1L1 (IntAct) [PMID 24463511]; NAT10 (BioGRID) [PMID 34079125]; NCBP1 (BioGRID) [PMID 34079125]; NCBP3 (BioGRID) [PMID 34079125]; NCL (IntAct) [PMID 15047060]; NELFA (BioGRID) [PMID 34079125].
H2BC4 interacts with NFATC1 (IntAct/BioGRID) [PMID 25609649]; NFATC2IP (IntAct/BioGRID) [PMID 25281560, 34079125]; NFIA (BioGRID) [PMID 34079125]; NFIB (BioGRID) [PMID 34079125]; NFKB1 (IntAct) [PMID 25609649]; NFRKB (BioGRID) [PMID 34079125]; NIFK (BioGRID) [PMID 34079125]; NIPBL (BioGRID) [PMID 34079125]; NME2 (IntAct/BioGRID) [PMID 17353931]; NMNAT1 (BioGRID) [PMID 34079125]; NOL11 (BioGRID) [PMID 34079125]; NOL9 (BioGRID) [PMID 34079125]; NOP14 (BioGRID) [PMID 34079125]; NOSIP (BioGRID) [PMID 34079125]; NPAT (BioGRID) [PMID 33961781]; NPM1 (IntAct/BioGRID) [PMID 15047060, 26496610, 30532072, 34079125]; NPM3 (IntAct/BioGRID) [PMID 25281560]; NR2C2 (BioGRID) [PMID 34079125]; NSD1 (BioGRID) [PMID 34079125]; NSD2 (BioGRID) [PMID 34079125]; NSD3 (IntAct/BioGRID) [PMID 25281560, 34079125]; NSRP1 (BioGRID) [PMID 34079125]; NUBP2 (BioGRID) [PMID 34079125]; NUCKS1 (BioGRID) [PMID 34079125]; NUDT5 (IntAct/BioGRID) [PMID 25281560].
H2BC4 interacts with NUMA1 (BioGRID) [PMID 34079125]; NUSAP1 (IntAct/BioGRID) [PMID 25281560, 34079125]; NVL (BioGRID) [PMID 34079125]; NXF1 (BioGRID) [PMID 22658674]; ORC2 (BioGRID) [PMID 34079125]; ORC3 (BioGRID) [PMID 34079125]; ORC5 (BioGRID) [PMID 34079125]; PAICS (IntAct/BioGRID) [PMID 25281560]; PALB2 (IntAct/BioGRID) [PMID 25281560]; PAPOLA (BioGRID) [PMID 34079125]; PARG (IntAct/BioGRID) [PMID 25281560]; PARP1 (IntAct/BioGRID/HPRD) [PMID 17158748, 24463511, 28190768, 34079125]; PARP2 (IntAct/BioGRID) [PMID 25281560, 28190768, 33961781]; PBRM1 (BioGRID) [PMID 34079125]; PCGF1 (IntAct/BioGRID) [PMID 25281560]; PCYT1A (BioGRID) [PMID 34079125]; PDAP1 (IntAct/BioGRID) [PMID 25281560]; PDCD4 (IntAct/BioGRID) [PMID 25281560]; PDS5A (BioGRID) [PMID 34079125]; PDS5B (BioGRID) [PMID 34079125]; PHB1 (IntAct) [PMID 15047060]; PHC1 (IntAct/BioGRID) [PMID 25281560, 34079125]; PHC2 (IntAct/BioGRID) [PMID 25281560, 34079125]; PHC3 (BioGRID) [PMID 34079125]; PHF10 (BioGRID) [PMID 34079125].
H2BC4 interacts with PHF14 (BioGRID/HPRD) [PMID 17158748, 33961781, 34079125]; PHF2 (IntAct/BioGRID) [PMID 25281560, 34079125]; PHF3 (BioGRID) [PMID 34079125]; PHF6 (IntAct/BioGRID) [PMID 25281560]; PHIP (BioGRID) [PMID 34079125]; PIAS1 (BioGRID) [PMID 34079125]; PIAS2 (BioGRID) [PMID 34079125]; PIAS4 (BioGRID) [PMID 34079125]; PINX1 (IntAct/BioGRID) [PMID 17353931, 25281560, 34079125]; PLIN3 (IntAct/BioGRID) [PMID 25281560]; PML (BioGRID) [PMID 30532072]; PMS2 (IntAct/BioGRID) [PMID 25281560]; POGZ (BioGRID) [PMID 34079125]; POLA1 (BioGRID) [PMID 34079125]; POLA2 (BioGRID) [PMID 34079125]; POLB (IntAct/BioGRID) [PMID 25281560]; POLD1 (BioGRID) [PMID 34079125]; POLD3 (BioGRID) [PMID 34079125]; POLR3C (BioGRID) [PMID 34079125]; POTEE (BioGRID) [PMID 33961781]; PPAN (BioGRID) [PMID 34079125]; PPIL2 (IntAct/BioGRID) [PMID 25281560, 34079125]; PPM1G (IntAct/BioGRID) [PMID 25281560, 33961781, 34079125]; PPP1R2 (IntAct/BioGRID) [PMID 25281560]; PRC1 (IntAct/BioGRID) [PMID 25281560].
H2BC4 interacts with PRCC (BioGRID) [PMID 34079125]; PRDM15 (IntAct/BioGRID) [PMID 25281560]; PRKCB (IntAct) [PMID 31980649]; PRKDC (IntAct) [PMID 24463511]; PRMT5 (HPRD) [PMID 17158748]; PRPF31 (BioGRID) [PMID 34079125]; PRPF4 (BioGRID) [PMID 34079125]; PSIP1 (BioGRID) [PMID 34079125]; PSMD10 (IntAct/BioGRID) [PMID 17353931]; PSMD14 (BioGRID) [PMID 30745168]; PTMA (HPRD) [PMID 8814229]; PTPN11 (IntAct/BioGRID) [PMID 25281560]; PTPN2 (BioGRID) [PMID 34079125]; PUS7 (BioGRID) [PMID 34079125]; PWWP2A (IntAct/BioGRID) [PMID 25281560, 34079125]; QSER1 (BioGRID) [PMID 34079125]; RACGAP1 (IntAct/BioGRID) [PMID 25281560, 34079125]; RACK1 (IntAct) [PMID 15047060]; RAD18 (BioGRID) [PMID 34079125]; RAD23B (IntAct/BioGRID) [PMID 25281560]; RAD51AP1 (IntAct/BioGRID) [PMID 25281560, 34079125]; RAD51B (IntAct/HPRD) [PMID 14595808]; RADX (BioGRID) [PMID 34079125]; RAI1 (IntAct/BioGRID) [PMID 25281560, 34079125]; RAN (IntAct/HPRD) [PMID 15047060, 17158748].
H2BC4 interacts with RARA (BioGRID) [PMID 26496610, 30532072, 34079125]; RB1 (BioGRID) [PMID 34079125]; RBBP4 (BioGRID) [PMID 34079125]; RBBP5 (BioGRID) [PMID 34079125]; RBM34 (BioGRID) [PMID 34079125]; RCC1 (HPRD) [PMID 17158748]; RCC2 (IntAct/BioGRID) [PMID 25281560]; RCOR1 (BioGRID) [PMID 34079125]; RECQL (IntAct/BioGRID) [PMID 25281560, 34079125]; RECQL4 (BioGRID) [PMID 29229926]; RECQL5 (IntAct/BioGRID) [PMID 25281560]; REXO4 (BioGRID) [PMID 34079125]; RFC1 (IntAct/BioGRID) [PMID 25281560, 34079125]; RFC4 (BioGRID) [PMID 34079125]; RFX5 (IntAct/BioGRID) [PMID 25281560, 34079125]; RIF1 (BioGRID) [PMID 34079125]; RING1 (BioGRID) [PMID 34079125]; RIOK1 (BioGRID) [PMID 21081503]; RIOX2 (BioGRID) [PMID 34079125]; RLF (IntAct/BioGRID) [PMID 25281560, 34079125]; RNASEH2A (IntAct/BioGRID) [PMID 25281560]; RNASEH2B (IntAct/BioGRID) [PMID 25281560, 34079125]; RNF169 (IntAct/BioGRID) [PMID 25281560, 34079125]; RNF2 (IntAct/DIP/BioGRID) [PMID 21179169, 34079125]; RNF4 (BioGRID) [PMID 32521226].
H2BC4 interacts with RP9 (BioGRID) [PMID 34079125]; RPA2 (BioGRID) [PMID 34079125]; RPA3 (BioGRID) [PMID 34079125]; RPL11 (IntAct) [PMID 15047060]; RPL18 (IntAct) [PMID 15047060]; RPL22 (IntAct) [PMID 15047060]; RPL7 (IntAct) [PMID 15047060]; RPL7A (IntAct) [PMID 15047060]; RPLP0 (IntAct) [PMID 15047060]; RPLP1 (IntAct) [PMID 15047060]; RPS10 (IntAct) [PMID 15047060]; RPS12 (IntAct) [PMID 15047060]; RPS13 (IntAct) [PMID 15047060]; RPS18 (IntAct) [PMID 15047060]; RPS19 (IntAct) [PMID 15047060]; RPS24 (IntAct) [PMID 15047060]; RPS27L (BioGRID) [PMID 34079125]; RPS3A (IntAct) [PMID 15047060]; RPS4X (IntAct) [PMID 15047060]; RPS7 (IntAct) [PMID 15047060]; RPS8 (IntAct) [PMID 15047060]; RPS9 (IntAct) [PMID 15047060]; RPSA (IntAct) [PMID 15047060]; RPUSD2 (BioGRID) [PMID 34079125]; RREB1 (BioGRID) [PMID 34079125].
H2BC4 interacts with RRP15 (BioGRID) [PMID 34079125]; RSF1 (IntAct/BioGRID) [PMID 25281560, 34079125]; RSRC2 (IntAct/BioGRID) [PMID 25281560]; RTF1 (BioGRID) [PMID 34079125]; RUVBL1 (IntAct/BioGRID) [PMID 24463511, 33961781]; RUVBL2 (IntAct/BioGRID) [PMID 24463511, 33961781]; RYBP (IntAct) [PMID 34316702]; SARNP (BioGRID) [PMID 34079125]; SBNO1 (BioGRID) [PMID 34079125]; SCAF11 (BioGRID) [PMID 34079125]; SCML2 (BioGRID) [PMID 34079125]; SDCBP (IntAct/BioGRID) [PMID 25281560]; SDE2 (IntAct/BioGRID) [PMID 25281560]; SDHA (IntAct/BioGRID) [PMID 29128334]; SENP6 (BioGRID) [PMID 34079125]; SGF29 (IntAct/BioGRID) [PMID 25281560, 34079125]; SGO1 (IntAct/BioGRID) [PMID 25281560]; SGO2 (IntAct/BioGRID) [PMID 25281560]; SIRT1 (IntAct/BioGRID) [PMID 19343720]; SLBP (IntAct/BioGRID) [PMID 25281560]; SLC4A1AP (BioGRID) [PMID 34079125]; SLFN11 (BioGRID) [PMID 33536335, 34079125]; SLU7 (BioGRID) [PMID 34079125]; SLX9 (BioGRID) [PMID 34079125]; SMARCA1 (BioGRID) [PMID 34079125].
H2BC4 interacts with SMARCA4 (BioGRID) [PMID 34079125]; SMARCA5 (BioGRID) [PMID 34079125]; SMARCAD1 (BioGRID) [PMID 34079125]; SMARCC1 (BioGRID) [PMID 34079125]; SMARCC2 (BioGRID) [PMID 34079125]; SMARCE1 (BioGRID) [PMID 34079125]; SMCHD1 (IntAct/BioGRID) [PMID 25281560, 34079125]; SMNDC1 (BioGRID) [PMID 34079125]; SNW1 (BioGRID) [PMID 34079125]; SPAG7 (IntAct/BioGRID) [PMID 25281560, 34079125]; SPEN (BioGRID) [PMID 34079125]; SPRTN (BioGRID) [PMID 23254330]; SRBD1 (IntAct/BioGRID) [PMID 25281560, 34079125]; SRCAP (IntAct/BioGRID) [PMID 24463511, 25281560, 33961781, 34079125]; SRFBP1 (BioGRID) [PMID 34079125]; SRSF2 (BioGRID) [PMID 34079125]; SS18L2 (BioGRID) [PMID 33961781]; SSRP1 (IntAct/BioGRID) [PMID 15047060, 24463511, 33961781, 34079125]; STAG1 (BioGRID) [PMID 34079125]; STAG2 (BioGRID) [PMID 34079125]; STEEP1 (BioGRID) [PMID 34079125]; SUB1 (BioGRID) [PMID 34079125]; SUGP1 (BioGRID) [PMID 34079125]; SUGT1 (IntAct/BioGRID) [PMID 25281560]; SUPT16H (IntAct/BioGRID) [PMID 24463511, 33961781, 34079125].
H2BC4 interacts with SUPT5H (BioGRID) [PMID 34079125]; SUZ12 (IntAct/BioGRID) [PMID 25281560, 34079125]; TADA3 (BioGRID) [PMID 34079125]; TAF1 (BIND) [PMID 12808131]; TAF5L (BioGRID) [PMID 34079125]; TAGLN2 (IntAct/BioGRID) [PMID 25281560]; TASOR (BioGRID) [PMID 34079125]; TBCB (IntAct/BioGRID) [PMID 25281560]; TCERG1 (BioGRID) [PMID 34079125]; TCF20 (BioGRID) [PMID 34079125]; TDP1 (BioGRID) [PMID 34079125]; TERF2 (IntAct/BioGRID) [PMID 25281560, 34079125]; TET2 (BioGRID) [PMID 29735542]; TEX10 (BioGRID) [PMID 33961781, 34079125]; TGM2 (HPRD) [PMID 9973324]; TMPO (IntAct/BioGRID) [PMID 26496610, 34079125]; TNPO1 (IntAct) [PMID 15047060]; TONSL (BioGRID) [PMID 33961781]; TOP1 (BioGRID/HPRD) [PMID 17158748, 34079125]; TOP2A (BioGRID) [PMID 34079125]; TOP2B (BioGRID) [PMID 34079125]; TOPBP1 (IntAct/BioGRID) [PMID 25281560]; TOR1AIP1 (IntAct/BioGRID) [PMID 25281560, 34079125]; TP53BP1 (IntAct) [PMID 27462807]; TP53BP2 (IntAct/BioGRID) [PMID 25416956].
H2BC4 interacts with TPD52 (IntAct/BioGRID) [PMID 25281560]; TPX2 (IntAct/BioGRID) [PMID 25281560, 34079125]; TRIM24 (BioGRID) [PMID 34079125]; TRIM29 (BioGRID) [PMID 26381412]; TRIM41 (BioGRID) [PMID 33961781]; TRIP12 (IntAct/BioGRID) [PMID 25281560, 34079125]; TRMT5 (BioGRID) [PMID 34079125]; TRMT6 (BioGRID) [PMID 34079125]; TRRAP (IntAct/BioGRID) [PMID 24463511, 33961781]; TSR1 (IntAct/BioGRID) [PMID 25281560, 34079125]; TUBA1A (IntAct) [PMID 15047060]; TUBB (IntAct) [PMID 15047060]; UBB (IntAct) [PMID 15047060, 27462807]; UBE2A (BioGRID) [PMID 28031328]; UBE2O (IntAct/BioGRID) [PMID 25281560]; UBR2 (BioGRID) [PMID 22616001]; UBTF (BioGRID) [PMID 33961781, 34079125]; UBXN7 (BioGRID) [PMID 34079125]; UGT2B7 (IntAct) [PMID 24366439]; UHRF1 (IntAct/BioGRID) [PMID 25281560, 34079125]; UIMC1 (IntAct/BioGRID) [PMID 25281560, 34079125]; UNG (IntAct/BioGRID) [PMID 25281560]; UPF3B (IntAct/BioGRID) [PMID 25281560]; USP3 (BioGRID) [PMID 34079125]; USP39 (BioGRID) [PMID 34079125].
H2BC4 interacts with USP48 (IntAct/BioGRID) [PMID 25281560, 33903120, 34079125]; UTP14A (BioGRID) [PMID 34079125]; UTP3 (BioGRID) [PMID 34079125]; VDAC1 (IntAct/BioGRID) [PMID 15047060, 29128334]; VDAC2 (IntAct) [PMID 15047060]; VDAC3 (IntAct) [PMID 15047060]; VHL (IntAct/BioGRID) [PMID 17353931]; VIM (IntAct) [PMID 15047060]; VIRMA (BioGRID) [PMID 29507755]; VPS72 (IntAct/BioGRID) [PMID 24463511, 25281560, 33961781, 34079125]; VRK1 (IntAct/BioGRID) [PMID 25281560, 34079125]; VRK2 (BioGRID) [PMID 34079125]; WAPL (BioGRID) [PMID 34079125]; WDR43 (BioGRID) [PMID 34079125]; WDR70 (BioGRID) [PMID 34079125]; WDR76 (IntAct/BioGRID) [PMID 25281560]; WDR77 (HPRD) [PMID 17158748]; WIZ (BioGRID) [PMID 34079125]; WRAP73 (BioGRID) [PMID 34079125]; XPC (IntAct/BioGRID) [PMID 25281560, 33961781]; XRCC1 (IntAct/BioGRID) [PMID 25281560, 34079125]; XRCC5 (IntAct/BioGRID/HPRD) [PMID 17158748, 24463511, 34079125]; XRCC6 (IntAct/BioGRID/HPRD) [PMID 17158748, 24463511, 34079125]; YBX1 (IntAct) [PMID 15047060]; YEATS4 (IntAct/BioGRID) [PMID 24463511, 25281560, 33961781, 34079125].
H2BC4 interacts with YJU2 (IntAct/BioGRID) [PMID 25281560]; YWHAB (IntAct/BioGRID) [PMID 25281560]; YWHAQ (BioGRID) [PMID 15161933]; ZBTB24 (IntAct/BioGRID) [PMID 25281560]; ZC3HC1 (IntAct/BioGRID) [PMID 25281560, 34079125]; ZEB1 (BioGRID) [PMID 34079125]; ZFP91 (IntAct/BioGRID) [PMID 25281560]; ZHX3 (BioGRID) [PMID 34079125]; ZKSCAN4 (IntAct/BioGRID) [PMID 25281560, 34079125]; ZMAT2 (IntAct/BioGRID) [PMID 25281560, 34079125]; ZMYM2 (BioGRID) [PMID 34079125]; ZMYM3 (BioGRID) [PMID 34079125]; ZMYM4 (BioGRID) [PMID 34079125]; ZMYND8 (BioGRID) [PMID 34079125]; ZNF148 (BioGRID) [PMID 34079125]; ZNF174 (IntAct/BioGRID) [PMID 25281560, 34079125]; ZNF226 (IntAct/BioGRID) [PMID 25281560]; ZNF24 (BioGRID) [PMID 34079125]; ZNF280C (BioGRID) [PMID 34079125]; ZNF280D (BioGRID) [PMID 34079125]; ZNF281 (BioGRID) [PMID 34079125]; ZNF292 (BioGRID) [PMID 34079125]; ZNF362 (IntAct/BioGRID) [PMID 25281560, 34079125]; ZNF384 (BioGRID) [PMID 34079125]; ZNF512 (IntAct/BioGRID) [PMID 25281560, 34079125].
H2BC4 interacts with ZNF512B (IntAct/BioGRID) [PMID 25281560, 34079125]; ZNF592 (BioGRID) [PMID 34079125]; ZNF629 (IntAct/BioGRID) [PMID 25281560]; ZNF644 (BioGRID) [PMID 34079125]; ZNF687 (BioGRID) [PMID 34079125]; ZNF711 (BioGRID) [PMID 34079125]; ZNF768 (IntAct/BioGRID) [PMID 25281560]; ZNF8 (IntAct/BioGRID) [PMID 25281560, 34079125]; ZNHIT1 (IntAct/BioGRID) [PMID 24463511, 33961781]; ZRANB2 (BioGRID) [PMID 34079125]; ZSCAN21 (BioGRID) [PMID 34079125].